Gene list: secondary alcohol metabolic process (GO:1902652)
Species: Danio rerio
Database: FishEnrichr library GO Biological Process 2018
Set type: genes annotated to a Gene Ontology biological process

Genes (12):
apoa1a, ch25h, ch25hl1, ch25hl2, cyp11a1.1, cyp11a1.2, cyp11c1, cyp2r1, nsdhl, soat1, soat2, sqlea
